Curated Gene Ontology annotations of one organism
Evidence codes: EXP inferred from experiment; IDA direct assay; IEP expression pattern; IMP mutant phenotype; ISS sequence or structural similarity

1,4-dihydroxy-2-naphthoyl-CoA thioesterase activity (molecular function, GO:0061522)
- menI (1,4-dihydroxy-2-naphthoyl-CoA hydrolase): enables, EXP PMID:33619030

ABC-type glycine betaine transporter activity (molecular function, GO:0031459)
- gbuA (Glycine betaine/carnitine transport ATP-binding protein GbuA): enables, IDA PMID:10762257

D-alanine:2-oxoglutarate transaminase activity (molecular function, GO:0047810)
- dat (D-alanine aminotransferase): enables, ISS

N-acetylglucosamine deacetylase activity (molecular function, GO:0050119)
- pgdA (Peptidoglycan-N-acetylglucosamine deacetylase PgdA): enables, ISS

adenylate cyclase activity (molecular function, GO:0004016)
- dacA (Diadenylate cyclase): enables, IDA PMID:23716572

amino-acid betaine transmembrane transporter activity (molecular function, GO:0015199)
- gbuB (Glycine betaine/carnitine transport permease protein GbuB): enables, IDA PMID:10762257

beta-ketoacyl-acyl-carrier-protein synthase III activity (molecular function, GO:0033818)
- fabH (Beta-ketoacyl-[acyl-carrier-protein] synthase III): enables, EXP PMID:19863661

carnitine transmembrane transporter activity (molecular function, GO:0015226)
- gbuA: enables, IDA PMID:12406761
- gbuC (Glycine betaine/carnitine transport binding protein GbuC): enables, IDA PMID:12406761
- gbuB: enables, IDA PMID:12406761

cyclic-di-AMP phosphodiesterase activity (molecular function, GO:0106409)
- pgpH (Cyclic-di-AMP phosphodiesterase PgpH): enables, EXP PMID:25583510

lysozyme inhibitor activity (molecular function, GO:0060241)
- pgdA: enables, IMP PMID:21768286; enables, IMP PMID:25157076

protein homodimerization activity (molecular function, GO:0042803)
- pgdA: enables, ISS

pyridoxal phosphate binding (molecular function, GO:0030170)
- dat: enables, ISS

zinc ion binding (molecular function, GO:0008270)
- pgdA: enables, ISS

Gram-positive-bacterium-type cell wall (cellular component, GO:0009275)
- pgdA: located in, ISS

cell surface (cellular component, GO:0009986)
- eno (Enolase): located in, EXP PMID:14527997

extracellular region (cellular component, GO:0005576)
- eno: located in, EXP PMID:14527997

plasma membrane (cellular component, GO:0005886)
- pgdA: located in, ISS

D-amino acid catabolic process (biological process, GO:0019478)
- dat: involved in, ISS

autolysis (biological process, GO:0001896)
- pgdA: involved in, ISS

carnitine transport (biological process, GO:0015879)
- gbuA: involved in, IDA PMID:12406761
- gbuC: involved in, IDA PMID:12406761
- gbuB: involved in, IDA PMID:12406761

cell wall modification (biological process, GO:0042545)
- pgdA: involved in, ISS

cellular response to iron ion (biological process, GO:0071281)
- LMRG_01103 (Fur family transcriptional regulator): involved in, IEP PMID:17379719

glycine betaine transport (biological process, GO:0031460)
- gbuA: involved in, IDA PMID:10473414
- gbuC: involved in, IDA PMID:10473414
- gbuB: involved in, IDA PMID:10473414

obsolete D-amino acid biosynthetic process (biological process, GO:0046437)
- dat: involved in, ISS

response to cold (biological process, GO:0009409)
- gbuA: involved in, IDA PMID:10762257
- gbuC: involved in, IDA PMID:10762257
- gbuB: involved in, IDA PMID:10762257

response to osmotic stress (biological process, GO:0006970)
- gbuA: involved in, IDA PMID:10762257
- gbuC: involved in, IDA PMID:10762257
- gbuB: involved in, IDA PMID:10762257

symbiont-mediated evasion of host immune response (biological process, GO:0042783)
- pgdA: involved in, IMP PMID:25157076

symbiont-mediated evasion of host innate immune response (biological process, GO:0141043)
- pgdA: involved in, IMP PMID:21768286

Organism: Listeria monocytogenes 10403S
